norepinephrine metabolic process
Homo sapiens, Harmonizome dataset GO Biological Process Annotations 2015

The chemical reactions and pathways involving norepinephrine, a hormone secreted by the adrenal medulla, and a neurotransmitter in the sympathetic peripheral nervous system and in some tracts in the central nervous system. It is also the demethylated biosynthetic precursor of epinephrine. (Gene Ontology, GO_0042415)

Link: http://amigo.geneontology.org/amigo/term/GO:0042415
Set type: biological process

Genes (11):
ATP7A, DBH, EPAS1, GATA3, INSM1, LY6E, PRKN, RNF180, RNLS, SPR, TH
